PMC9174458-Table 4.xls-pVADvB Only Up 72-Unnamed 2
Homo sapiens, Enrichr library Rummagene signatures

Study: PMC9174458
Set type: gene sets mined from supplementary tables of open-access papers
Resource: https://rummagene.com/

Labelled up (17):
PSMD10, CPSF6, RASL10A, RPRM, JMJD8, ERICH4, AP3S2, RASIP1, FZD8, TPBG, OIT3, ODAM, FAM50B, CLBA1, KBTBD13, PPP1R3B, RFXANK
